# actin cytoskeleton reorganization (GO:0031532)

Organism: Danio rerio
Source: FishEnrichr library GO Biological Process GeneRIF Predicted zscore
Set type: genes predicted for the term from their co-expression with genes already linked to it

Genes (113):
- sass6 (SAS-6 centriolar assembly protein)
- rbpja (recombination signal binding protein for immunoglobulin kappa J region a)
- plk1 (polo-like kinase 1 (Drosophila))
- rnf213a (ring finger protein 213a)
- piezo1 (piezo type mechanosensitive ion channel component 1 (Er blood group))
- tjp3 (tight junction protein 3)
- igfbp3 (insulin like growth factor binding protein 3)
- mmp2 (matrix metallopeptidase 2)
- sox19b (SRY-box transcription factor 19b)
- mmp11b (matrix metallopeptidase 11b)
- lmo7b (LIM domain 7b)
- adgrg6 (adhesion G protein-coupled receptor G6)
- ehd1b (EH domain containing 1b)
- col1a1b (collagen, type I, alpha 1b)
- bmb (brambleberry)
- and1 (actinodin1)
- foxc1a (forkhead box C1a)
- cnp (2',3'-cyclic nucleotide 3' phosphodiesterase)
- enpp2 (ectonucleotide pyrophosphatase/phosphodiesterase 2)
- lnx2b (ligand of numb-protein X 2b)
- tmprss4a (transmembrane serine protease 4a)
- micall2b (mical-like 2b)
- ccnb2 (cyclin B2)
- septin9a (septin 9a)
- mdka (midkine a)
- ctsk (cathepsin K)
- serpine1 (serpin peptidase inhibitor, clade E (nexin, plasminogen activator inhibitor type 1), member 1)
- mmp15a (matrix metallopeptidase 15a)
- lmx1ba (LIM homeobox transcription factor 1, beta a)
- svep1 (sushi, von Willebrand factor type A, EGF and pentraxin domain containing 1)
- csnk1da (casein kinase 1, delta a)
- slc16a3b (solute carrier family 16 member 3b)
- cyp26b1 (cytochrome P450 family 26 subfamily B member 1)
- cd2ap (CD2 associated protein)
- pdgfra (platelet-derived growth factor receptor, alpha polypeptide)
- ajuba (ajuba LIM protein)
- cfl1l (cofilin 1 (non-muscle), like)
- jmjd6 (jumonji domain containing 6, arginine demethylase and lysine hydroxylase)
- tp63 (tumor protein p63)
- ahctf1 (AT-hook containing transcription factor 1)
- micall2a (mical-like 2a)
- epcam (epithelial cell adhesion molecule)
- cdh1 (cadherin 1, type 1, E-cadherin (epithelial))
- itpr3 (inositol 1,4,5-trisphosphate receptor, type 3)
- slc25a25a (solute carrier family 25 member 25a)
- anln (anillin, actin binding protein)
- cav1 (caveolin 1)
- ncapd2 (non-SMC condensin I complex, subunit D2)
- itga5 (integrin subunit alpha 5)
- foxc1b (forkhead box C1b)
- col12a1a (collagen, type XII, alpha 1a)
- ippk (inositol-pentakisphosphate 2-kinase)
- il6st (interleukin 6 cytokine family signal transduce)
- tnpo2a (transportin 2a)
- lum (lumican)
- ism1 (isthmin 1)
- brca2 (BRCA2 DNA repair associated)
- kitlga (kit ligand a)
- sparc (secreted protein, acidic, cysteine-rich (osteonectin))
- abcc6a (ATP binding cassette subfamily C member 6a)
- dnmt1 (DNA methyltransferase 1)
- pak4 (p21 protein (Cdc42/Rac)-activated kinase 4)
- yap1 (Yes1 associated transcriptional regulator)
- itgb1a (integrin subunit beta 1a)
- myo1cb (myosin Ic, paralog b)
- twist3 (twist3)
- pard6gb (par-6 family cell polarity regulator gamma b)
- mmp14a (matrix metallopeptidase 14a (membrane-inserted))
- loxl3b (lysyl oxidase like 3b)
- creb3l2 (cAMP responsive element binding protein 3 like 2)
- fgfr1a (fibroblast growth factor receptor 1a)
- hapln1a (hyaluronan and proteoglycan link protein 1a)
- jag1b (jagged canonical Notch ligand 1b)
- fn1b (fibronectin 1b)
- runx2b (RUNX family transcription factor 2b)
- buc (bucky ball)
- rock2a (rho-associated, coiled-coil containing protein kinase 2a)
- col1a1a (collagen, type I, alpha 1a)
- ltbp3 (latent transforming growth factor beta binding protein 3)
- cavin1b (caveolae associated protein 1b)
- adgra2 (adhesion G protein-coupled receptor A2)
- ctsba (cathepsin Ba)
- acvrl1 (activin A receptor like type 1)
- myh9a (myosin, heavy chain 9a, non-muscle)
- dpt (dermatopontin)
- ednraa (endothelin receptor type Aa)
- klf6a (KLF transcription factor 6a)
- ccdc80 (coiled-coil domain containing 80)
- ccnb1 (cyclin B1)
- cdon (cell adhesion associated, oncogene regulated)
- col12a1b (collagen, type XII, alpha 1b)
- wnt5a (wingless-type MMTV integration site family, member 5a)
- mylipa (myosin regulatory light chain interacting protein a)
- pdgfrb (platelet-derived growth factor receptor, beta polypeptide)
- vclb (vinculin b)
- ctnna1 (catenin alpha 1)
- tgfb3 (transforming growth factor, beta 3)
- top2a (DNA topoisomerase II alpha)
- aqp3a (aquaporin 3a)
- llgl1 (LLGL scribble cell polarity complex component 1)
- dlx3b (distal-less homeobox 3b)
- jupa (junction plakoglobin a)
- kif11 (kinesin family member 11)
- fn1a (fibronectin 1a)
- caprin2 (caprin family member 2)
- ca15b (carbonic anhydrase 15b)
- sulf1 (sulfatase 1)
- pkz (protein kinase containing Z-DNA binding domains)
- plxnb2a.1 (plexin b2a, tandem duplicate 1)
- prdm5 (PR domain containing 5)
- wls (Wnt ligand secretion mediator)
- itga8 (integrin subunit alpha 8)
- gna12a (G protein subunit alpha 12a)
